# chromatin silencing complex

Organism: Homo sapiens
Source: Harmonizome dataset GO Cellular Component Annotations 2015
Set type: cellular component

Any protein complex that mediates changes in chromatin structure that result in transcriptional silencing. (Gene Ontology, GO_0005677)

Genes (8):
- BAHD1 (bromo adjacent homology domain containing 1)
- SIRT2 (sirtuin 2)
- BAZ2A (bromodomain adjacent to zinc finger domain 2A)
- SMARCA5 (SNF2 related chromatin remodeling ATPase 5)
- RRP8 (ribosomal RNA processing 8)
- SIRT1 (sirtuin 1)
- TNRC18 (trinucleotide repeat containing 18)
- SUV39H1 (SUV39H1 histone lysine methyltransferase)

Link: http://amigo.geneontology.org/amigo/term/GO:0005677
